# Purkinje Neurons

Organism: Homo sapiens
Source: Enrichr library PanglaoDB Augmented 2021
Set type: marker genes of a cell type
Resource: https://panglaodb.se/

Genes (155):
ABAT ACTL6B ADCYAP1R1 ADGRA1 ADGRB1 ADGRB3 AMER2 ASIC2 ASTN1 ATP1B2 ATP2B2 ATP2B3 BRINP1 BSN C11orf87 CA10 CACNA1B CACNA2D2 CACNG2 CADM2 CADPS CALB1 CALY CAMK2A CBLN1
CD3G CDH22 CELF3 CELF4 CELF5 CERK CHRNA4 CLSTN3 CLVS2 CNPY1 CNTN2 CNTNAP2 CPLX1 CPLX2 CRHR1 CTNNA2 CTNND2 DLG4 DLGAP1 ELAVL3 ELAVL4 FAIM2 GABRA1 GABRG2 GAD1
GAD2 GAP43 GDAP1L1 GNG4 GPSM1 GRIA2 GRIA3 GRIA4 GRID2 GRIK3 GRIN1 GRM3 GRM5 HCN1 HDAC6 HIVEP2 HPCA HRH3 HTR5A IGSF21 ITPR3 KCNA2 KCNC1 KCNJ9 KCNMA1
KCNQ2 KIF1A KIF5A LRRC3B LRRTM1 LRRTM3 LY6H MMD2 MRPS35 NCAN NKAIN4 NRIP3 NRXN1 NRXN2 NXPH1 OLFM3 OMP OPCML PAK5 PCBP3 PCDH8 PCP4 PCP4L1 PDE1A PDE1B
PDE5A PDE9A PENK PKP4 PLP1 PPM1E PRKCA PRKG1 PSD2 PTPN5 PVALB RAB3C RBFOX1 RGS8 RIT2 SCRT1 SEZ6L SHANK2 SHISA6 SHISA8 SLC12A5 SLC17A6 SLC1A6 SLC22A15 SLC24A2
SLC24A3 SLC32A1 SLC6A1 SLC8A2 SLITRK1 SNAP25 SNAP91 SNCB SRRM4 ST8SIA3 STMN2 STMN4 SULT4A1 SYN1 SYNPR SYP SYT2 SYT4 TCEAL2 TCEAL5 TCEAL6 TH TMEM151B TMEM179 TMEM196
TSHZ1 TTBK1 VSTM2A VSTM2B ZDHHC22
